Organism: Rattus norvegicus
Source: miRDB v6.0
Method: targets predicted by MirTarget, scored from 50 to 100; a score above 80 is most likely real

Predicted targets, score 80 to 90 (14):
- Arhgap15 (Rho GTPase activating protein 15)
- Atp5f1a (ATP synthase F1 subunit alpha)
- Cmtr2 (cap methyltransferase 2)
- Dnajb2 (DnaJ heat shock protein family (Hsp40) member B2)
- Med23 (mediator complex subunit 23)
- Neurod6 (neuronal differentiation 6)
- Nxt2 (nuclear transport factor 2-like export factor 2)
- Rasd1 (ras related dexamethasone induced 1)
- Rtn1 (reticulon 1)
- Tafa4 (TAFA chemokine like family member 4)
- Tmem255a (transmembrane protein 255A)
- Tp53inp2 (tumor protein p53 inducible nuclear protein 2)
- Zfp455 (zinc finger protein 455)
- Zfp608 (zinc finger protein 608)

Predicted targets, score 90 to 100 (3):
Dpf2, Hnrnpk, Sp1

microRNA: rno-miR-298-3p
